retrograde transport, endosome to Golgi
Candida parapsilosis CDC317, Gene Ontology annotations

The directed movement of membrane-bounded vesicles from endosomes back to the trans-Golgi network where they are recycled for further rounds of transport.

Identifier: GO:0042147
Synonyms: retrograde (endosome to Golgi) transport
Parent terms: is a endosomal transport; is a cytosolic transport
Aspect: biological process
Evidence codes: IEA electronic annotation

Genes annotated directly (3):
- CPAR2_203120 (uncharacterized protein): acts upstream of or within, IEA
- ENT3 (Ent3p): acts upstream of or within, IEA
- APL4 (Apl4p): acts upstream of or within, IEA
